autophagosome lumen
Macaca mulatta, Gene Ontology annotations

The volume enclosed within the autophagosome double-membrane.

Identifier: GO:0034423
Synonyms: autophagic vacuole lumen
Parent terms: is a vacuolar lumen; part of autophagosome
Aspect: cellular component
Evidence codes: IEA electronic annotation

Genes annotated directly (1):
- DAPK2 (death associated protein kinase 2): located in, IEA
